Organism: Mus musculus
Source: MouseCyc, ConsensusPathDB

Genes (8):
Hmgcl Hmgcll1 Bdh1 Acat1 Hmgcs2 Acat2 Hmgcs1 Bdh2

Pathway: ketogenesis
